GO Molecular Function Annotations 2023
Organism: Homo sapiens
Source: Harmonizome
curated annotations of genes with molecular functions

chondroitin sulfotransferase activity: CHST11, CHST12, CHST13, CHST3, CHST7, CHST9
  Catalysis of the reaction: 3'-phosphoadenosine 5'-phosphosulfate + chondroitin = adenosine 3',5'-bisphosphate + chondroitin sulfate. (Gene Ontology, GO_0034481)
ER retention sequence binding: CEMIP, KCNIP2, KDELR1, KDELR2, KDELR3
  Interacting selectively and non-covalently with an endoplasmic reticulum (ER) retention sequence, a specific peptide sequence that ensures a protein is retained within the ER. (Gene Ontology, GO_0046923)
nucleoside:sodium symporter activity: SLC28A1, SLC28A2, SLC28A3, SLC29A1
  Catalysis of the transfer of a solute or solutes from one side of a membrane to the other according to the reaction: nucleoside(out) + Na+(out) = nucleoside(in) + Na+(in). (Gene Ontology, GO_0005415)
